# ribonucleoprotein complex

Organism: Pseudomonas aeruginosa PAO1
Source: Gene Ontology annotations
Aspect: cellular component
Evidence codes: IBA biological aspect of ancestor; IEA electronic annotation

A macromolecular complex that contains both RNA and protein molecules.

Genes annotated directly (2):
- ffh (signal recognition particle protein Ffh): part of, IEA
- typA (regulatory protein TypA): part of, IBA

Further genes annotated to more specific terms (52):
- rplQ (50S ribosomal protein L17)
- rpmB (50S ribosomal protein L28)
- rpmJ1
- rpsC (30S ribosomal protein S3)
- rpsB (30S ribosomal protein S2)
- rplB (50S ribosomal protein L2)
- rplE (50S ribosomal protein L5)
- rpsO (30S ribosomal protein S15)
- rplA (50S ribosomal protein L1)
- rpsT (30S ribosomal protein S20)
- rplI (50S ribosomal protein L9)
- rpmG (50S ribosomal protein L33)
- rplC (50S ribosomal protein L3)
- rplR (50S ribosomal protein L18)
- rpsP (30S ribosomal protein S16)
- rpmC (50S ribosomal protein L29)
- rpsG (30S ribosomal protein S7)
- rpmI (50S ribosomal protein L35)
- rplD (50S ribosomal protein L4)
- PA4671 (50S ribosomal protein L25/general stress protein Ctc)
- rpsH (30S ribosomal protein S8)
- rplT (50S ribosomal protein L20)
- rpsL (30S ribosomal protein S12)
- rplU (50S ribosomal protein L21)
- rplX (50S ribosomal protein L24)
- rpmD (50S ribosomal protein L30)
- rpsF (30S ribosomal protein S6)
- rplS (50S ribosomal protein L19)
- rpsJ (30S ribosomal protein S10)
- rpsA (30S ribosomal protein S1)
- rplF (50S ribosomal protein L6)
- rpsN (30S ribosomal protein S14)
- rplM (50S ribosomal protein L13)
- rpsI (30S ribosomal protein S9)
- rplO (50S ribosomal protein L15)
- rpmA (50S ribosomal protein L27)
- rpsK (30S ribosomal protein S11)
- rpsM (30S ribosomal protein S13)
- rpsQ (30S ribosomal protein S17)
- rpsS (30S ribosomal protein S19)
- rplW (50S ribosomal protein L23)
- rpsR (30S ribosomal protein S18)
- rpmF (50S ribosomal protein L32)
- rplL (50S ribosomal protein L7/L12)
- rplJ (50S ribosomal protein L10)
- rpsD (30S ribosomal protein S4)
- rplN (50S ribosomal protein L14)
- rplP (50S ribosomal protein L16)
- rplV (50S ribosomal protein L22)
- rplK (50S ribosomal protein L11)
- rpsE (30S ribosomal protein S5)
- rnpA (ribonuclease P)

Identifier: GO:1990904
Synonyms: protein-RNA complex; RNA-protein complex; RNP
Parent terms: is a protein-containing complex
Child terms with annotated genes: ribonuclease P complex (1); ribosomal subunit (51); signal recognition particle (1)
